# protein O-linked glycosylation via N-acetylgalactosamine

Organism: Canis lupus familiaris
Source: Gene Ontology annotations
Aspect: biological process
Evidence codes: IBA biological aspect of ancestor; IEA electronic annotation

A glycoprotein biosynthetic process starting with the covalent linkage of an N-acetyl-galactosamine via an alpha-glycosidic bond to the oxygen atom of a serine or threonine side chain in a protein, which can be further elongated with the sequential addition of sugar units resulting in the formation of a protein O-linked glycan.

Genes annotated directly (2):
- POMGNT1 (protein O-linked mannose N-acetylglucosaminyltransferase 1 (beta 1,2-)): involved in, IBA; IEA
- XXYLT1 (xyloside xylosyltransferase 1): involved in, IBA; IEA

Genes annotated directly: involved in, IEA (13):
GALNT1 GALNT10 GALNT14 GALNT16 GALNT18 GALNT2 GALNT3 GALNT6 GALNT8 GALNTL6 GCNT1 GXYLT1 GXYLT2

Identifier: GO:0016266
Synonyms: core O-glycan biosynthetic process; O-glycan processing; protein O-linked glycosylation via N-acetyl-galactosamine
Parent terms: is a protein O-linked glycosylation
